Relations of Homo sapiens SBDSP1 in curated interaction databases, through Pathway Commons

SBDSP1 interacts with PDCD1LG2 (BioGRID) [PMID 33961781]; TNIP2 (BioGRID) [PMID 27609421].